Organism: Homo sapiens
Source: Harmonizome dataset Sanger Dependency Map Cancer Cell Line Proteomics
Set type: cell line
Association: gene-cell line associations by differential expression of genes across cell lines
Measurement: protein expression by mass spectrometry

Higher abundance (99):
ACO1, ALDH1A3, ANXA8L1, ARHGEF17, ASB2, ASMTL, ATP2B4, ATRAID, C12orf43, CACNA1B, CD14, CD320, CHMP2A, COBLL1, CTSC, CYBRD1, DDX60, DHRS3, DNAJC21, DTX4, EIF4E2, ENG, EPS8, EZR, FANCI,
FDXR, FMN2, FUCA2, GCC1, GEMIN4, GLIPR2, GLS, GLS2, GOPC, GPC6, H1-1, HLA-DRB1, HSPA2, IQGAP1, IQGAP2, IVNS1ABP, KRT74, KRT75, LACTB, LANCL2, LIPA, LRRN4, MAGEA4, MFGE8, MPDZ,
MPZL1, MRPL57, NEK7, NHERF1, NME3, NRP2, NYX, OFD1, PALS1, PLSCR3, PLXDC2, PODXL, PPP1R9B, PPP2R5E, PRKCD, PTGIS, PTPN1, PTTG1IP, RAB11FIP1, RAB11FIP5, RAB12, RAB3GAP2, RAB8B, RDH10, RNF167,
RPP30, SAP130, SCAMP2, SCAMP4, SEMA3C, SIRT3, SLC1A3, SLC30A1, SOD2, SPECC1, SPTY2D1, STXBP2, TAF6, TBK1, TCHHL1, TJP1, TNS3, TP53I3, TPM1, TSPAN3, TSR1, TTN, VPS33A, YTHDC2

Lower abundance (99):
AAAS, ACTL6A, ADNP, AKAP8, ANAPC7, ARHGAP30, ARID1B, ATP6V1D, CDKN2C, CELF1, CGGBP1, COQ6, CRACR2B, CSPG4, CSTF1, DAP, DDX41, DKC1, DOCK9, DOHH, DPF2, DRAP1, DUT, EIF2B3, ERH,
FAP, FDFT1, FGD4, GABPA, GALNS, GAR1, GLRX5, GMEB1, HELZ, HNRNPAB, HNRNPR, HOOK1, KIF22, LMNB1, LOC646626, LRWD1, LYAR, MAFA, MBNL1, MCAT, MDC1, MTHFD2, NCAPH, NIPBL, NOP58,
NR3C1, NSMCE2, NUP35, NUP37, NUP50, NUP98, NXF1, PABPC3, PAF1, PCK2, PHYH, POLR3D, PPIE, PRC1, RBBP4, RBBP6, RBM22, RBM25, RBM39, RBMX2, RCC1, REXO4, RFC5, RNPS1, ROCK1,
RUVBL1, RUVBL2, SIN3A, SNRPD2, SRPK1, SRSF5, SS18, SSRP1, SYNM, TAF10, TDRD7, TFIP11, THOC1, THRAP3, TK1, TMEM126B, TPX2, UBTF, UBXN7, UHRF2, VRK1, WDR3, XRCC1, ZCCHC9

Gene list: NCI-H2869
cell line derived from Mesothelioma Unknown (Cell Model Passports, SIDM00519)
Link: https://cellmodelpassports.sanger.ac.uk/passports/SIDM00519
